# 46,XY complete gonadal dysgenesis

Organism: Homo sapiens
Source: DISEASES (Jensen lab), knowledge channel; confidence from 1 to 5

A gonadal dysgenesis that is characterized by a normal 46,XY karyotype along with a progressive loss of germ cells on the developing gonads of an embryo.

Genes annotated directly: confidence 5, MedlinePlus (11):
SRY MAP3K1 DMRT1 SOX9 NR0B1 DHH FTHL17 NR5A1 ZFPM2 DHX37 CBX2

Identifier: DOID:14448
Synonyms: 46,XY DSD/46,XY CGD; 46 XY gonadal dysgenesis; 46, XY Gonadal Sex Reversal; 46,XY sex reversal; Pure Gonadal Dysgenesis 46,XY; Swyer Syndrome
Parent terms: is a gonadal dysgenesis; is a 46, XY Disorders of Sex Development
